Organism: Homo sapiens
Source: GTRD 20.06 (part 3 of 6)
Method: at least one ChIP-seq meta-cluster of the factor in the promoter, -1000 to +100 bp from the transcription start site

Bound genes, continued:
ENSG00000250306, ENSG00000250330, ENSG00000250339, ENSG00000250344, ENSG00000250357, ENSG00000250432, ENSG00000250519, ENSG00000250522, ENSG00000250523, ENSG00000250562, ENSG00000250576, ENSG00000250622, ENSG00000250634, ENSG00000250644, ENSG00000250666, ENSG00000250678, ENSG00000250684, ENSG00000250692, ENSG00000250727, ENSG00000250770, ENSG00000250815, ENSG00000250816, ENSG00000250825, ENSG00000250913, ENSG00000250938,
ENSG00000250999, ENSG00000251003, ENSG00000251015, ENSG00000251107, ENSG00000251131, ENSG00000251135, ENSG00000251151, ENSG00000251161, ENSG00000251209, ENSG00000251215, ENSG00000251273, ENSG00000251279, ENSG00000251317, ENSG00000251363, ENSG00000251431, ENSG00000251495, ENSG00000251535, ENSG00000251537, ENSG00000251553, ENSG00000251619, ENSG00000251661, ENSG00000251670, ENSG00000251682, ENSG00000251715, ENSG00000251802,
ENSG00000251999, ENSG00000252139, ENSG00000252192, ENSG00000252200, ENSG00000252211, ENSG00000252410, ENSG00000252850, ENSG00000252852, ENSG00000253111, ENSG00000253120, ENSG00000253125, ENSG00000253217, ENSG00000253257, ENSG00000253288, ENSG00000253320, ENSG00000253338, ENSG00000253341, ENSG00000253379, ENSG00000253380, ENSG00000253383, ENSG00000253395, ENSG00000253396, ENSG00000253445, ENSG00000253535, ENSG00000253549,
ENSG00000253552, ENSG00000253567, ENSG00000253577, ENSG00000253582, ENSG00000253603, ENSG00000253606, ENSG00000253633, ENSG00000253655, ENSG00000253666, ENSG00000253669, ENSG00000253695, ENSG00000253720, ENSG00000253760, ENSG00000253784, ENSG00000253785, ENSG00000253819, ENSG00000253912, ENSG00000253917, ENSG00000253940, ENSG00000253971, ENSG00000253981, ENSG00000254027, ENSG00000254054, ENSG00000254100, ENSG00000254119,
ENSG00000254120, ENSG00000254140, ENSG00000254197, ENSG00000254223, ENSG00000254225, ENSG00000254240, ENSG00000254244, ENSG00000254247, ENSG00000254274, ENSG00000254275, ENSG00000254332, ENSG00000254333, ENSG00000254348, ENSG00000254363, ENSG00000254367, ENSG00000254417, ENSG00000254427, ENSG00000254447, ENSG00000254456, ENSG00000254483, ENSG00000254536, ENSG00000254552, ENSG00000254554, ENSG00000254555, ENSG00000254569,
ENSG00000254596, ENSG00000254635, ENSG00000254644, ENSG00000254687, ENSG00000254692, ENSG00000254699, ENSG00000254706, ENSG00000254732, ENSG00000254762, ENSG00000254774, ENSG00000254779, ENSG00000254780, ENSG00000254791, ENSG00000254842, ENSG00000254860, ENSG00000254887, ENSG00000254929, ENSG00000254973, ENSG00000254979, ENSG00000254987, ENSG00000255016, ENSG00000255045, ENSG00000255054, ENSG00000255073, ENSG00000255093,
ENSG00000255104, ENSG00000255121, ENSG00000255144, ENSG00000255145, ENSG00000255198, ENSG00000255234, ENSG00000255236, ENSG00000255254, ENSG00000255265, ENSG00000255286, ENSG00000255292, ENSG00000255326, ENSG00000255339, ENSG00000255347, ENSG00000255397, ENSG00000255400, ENSG00000255422, ENSG00000255432, ENSG00000255439, ENSG00000255443, ENSG00000255497, ENSG00000255502, ENSG00000255507, ENSG00000255508, ENSG00000255513,
ENSG00000255517, ENSG00000255518, ENSG00000255519, ENSG00000255551, ENSG00000255568, ENSG00000255606, ENSG00000255663, ENSG00000255666, ENSG00000255730, ENSG00000255776, ENSG00000255790, ENSG00000255835, ENSG00000255864, ENSG00000255872, ENSG00000255900, ENSG00000255909, ENSG00000255921, ENSG00000255966, ENSG00000255968, ENSG00000255992, ENSG00000256028, ENSG00000256073, ENSG00000256100, ENSG00000256128, ENSG00000256164,
ENSG00000256206, ENSG00000256371, ENSG00000256372, ENSG00000256377, ENSG00000256378, ENSG00000256407, ENSG00000256514, ENSG00000256540, ENSG00000256566, ENSG00000256594, ENSG00000256627, ENSG00000256632, ENSG00000256633, ENSG00000256640, ENSG00000256650, ENSG00000256664, ENSG00000256681, ENSG00000256721, ENSG00000256817, ENSG00000256825, ENSG00000256852, ENSG00000256861, ENSG00000256913, ENSG00000256948, ENSG00000256950,
ENSG00000256951, ENSG00000256966, ENSG00000256982, ENSG00000257048, ENSG00000257052, ENSG00000257060, ENSG00000257065, ENSG00000257094, ENSG00000257129, ENSG00000257135, ENSG00000257155, ENSG00000257191, ENSG00000257221, ENSG00000257252, ENSG00000257303, ENSG00000257341, ENSG00000257379, ENSG00000257433, ENSG00000257488, ENSG00000257489, ENSG00000257512, ENSG00000257545, ENSG00000257599, ENSG00000257622, ENSG00000257649,
ENSG00000257658, ENSG00000257800, ENSG00000257808, ENSG00000257839, ENSG00000257883, ENSG00000257906, ENSG00000257921, ENSG00000257953, ENSG00000257989, ENSG00000258017, ENSG00000258048, ENSG00000258077, ENSG00000258082, ENSG00000258101, ENSG00000258128, ENSG00000258159, ENSG00000258168, ENSG00000258179, ENSG00000258186, ENSG00000258230, ENSG00000258256, ENSG00000258311, ENSG00000258325, ENSG00000258352, ENSG00000258376,
ENSG00000258384, ENSG00000258446, ENSG00000258457, ENSG00000258465, ENSG00000258474, ENSG00000258503, ENSG00000258507, ENSG00000258529, ENSG00000258531, ENSG00000258538, ENSG00000258539, ENSG00000258541, ENSG00000258578, ENSG00000258620, ENSG00000258622, ENSG00000258623, ENSG00000258627, ENSG00000258653, ENSG00000258674, ENSG00000258677, ENSG00000258685, ENSG00000258704, ENSG00000258728, ENSG00000258748, ENSG00000258773,
ENSG00000258790, ENSG00000258793, ENSG00000258851, ENSG00000258881, ENSG00000258892, ENSG00000258924, ENSG00000258957, ENSG00000258982, ENSG00000258999, ENSG00000259003, ENSG00000259013, ENSG00000259054, ENSG00000259060, ENSG00000259080, ENSG00000259084, ENSG00000259088, ENSG00000259093, ENSG00000259115, ENSG00000259130, ENSG00000259132, ENSG00000259164, ENSG00000259171, ENSG00000259179, ENSG00000259205, ENSG00000259215,
ENSG00000259251, ENSG00000259265, ENSG00000259275, ENSG00000259316, ENSG00000259319, ENSG00000259342, ENSG00000259347, ENSG00000259349, ENSG00000259354, ENSG00000259357, ENSG00000259370, ENSG00000259409, ENSG00000259424, ENSG00000259425, ENSG00000259466, ENSG00000259467, ENSG00000259522, ENSG00000259577, ENSG00000259579, ENSG00000259585, ENSG00000259595, ENSG00000259609, ENSG00000259632, ENSG00000259641, ENSG00000259702,
ENSG00000259709, ENSG00000259712, ENSG00000259747, ENSG00000259753, ENSG00000259775, ENSG00000259786, ENSG00000259788, ENSG00000259826, ENSG00000259838, ENSG00000259848, ENSG00000259867, ENSG00000259917, ENSG00000259923, ENSG00000259943, ENSG00000259953, ENSG00000260000, ENSG00000260007, ENSG00000260018, ENSG00000260037, ENSG00000260057, ENSG00000260093, ENSG00000260101, ENSG00000260156, ENSG00000260159, ENSG00000260170,
ENSG00000260173, ENSG00000260213, ENSG00000260219, ENSG00000260233, ENSG00000260240, ENSG00000260281, ENSG00000260282, ENSG00000260285, ENSG00000260342, ENSG00000260350, ENSG00000260404, ENSG00000260413, ENSG00000260420, ENSG00000260430, ENSG00000260475, ENSG00000260493, ENSG00000260498, ENSG00000260519, ENSG00000260608, ENSG00000260618, ENSG00000260657, ENSG00000260669, ENSG00000260678, ENSG00000260702, ENSG00000260729,
ENSG00000260735, ENSG00000260742, ENSG00000260774, ENSG00000260778, ENSG00000260806, ENSG00000260861, ENSG00000260899, ENSG00000260908, ENSG00000260914, ENSG00000260927, ENSG00000260976, ENSG00000260992, ENSG00000261017, ENSG00000261067, ENSG00000261071, ENSG00000261130, ENSG00000261202, ENSG00000261215, ENSG00000261220, ENSG00000261227, ENSG00000261239, ENSG00000261242, ENSG00000261348, ENSG00000261349, ENSG00000261416,
ENSG00000261423, ENSG00000261427, ENSG00000261439, ENSG00000261459, ENSG00000261471, ENSG00000261485, ENSG00000261553, ENSG00000261575, ENSG00000261604, ENSG00000261612, ENSG00000261691, ENSG00000261717, ENSG00000261776, ENSG00000261804, ENSG00000261832, ENSG00000261884, ENSG00000261886, ENSG00000262001, ENSG00000262048, ENSG00000262099, ENSG00000262302, ENSG00000262304, ENSG00000262352, ENSG00000262420, ENSG00000262481,
ENSG00000262587, ENSG00000262633, ENSG00000262660, ENSG00000262691, ENSG00000262703, ENSG00000262759, ENSG00000262810, ENSG00000262879, ENSG00000263020, ENSG00000263063, ENSG00000263212, ENSG00000263293, ENSG00000263307, ENSG00000263370, ENSG00000263627, ENSG00000263682, ENSG00000263809, ENSG00000263862, ENSG00000263873, ENSG00000263884, ENSG00000263917, ENSG00000263963, ENSG00000264031, ENSG00000264040, ENSG00000264057,
ENSG00000264070, ENSG00000264187, ENSG00000264538, ENSG00000264668, ENSG00000264772, ENSG00000264920, ENSG00000264970, ENSG00000265008, ENSG00000265126, ENSG00000265257, ENSG00000265316, ENSG00000265794, ENSG00000265799, ENSG00000265907, ENSG00000266086, ENSG00000266283, ENSG00000266304, ENSG00000266520, ENSG00000266561, ENSG00000266604, ENSG00000266786, ENSG00000266885, ENSG00000266904, ENSG00000266913, ENSG00000266929,
ENSG00000266933, ENSG00000266953, ENSG00000266955, ENSG00000266969, ENSG00000267001, ENSG00000267002, ENSG00000267022, ENSG00000267048, ENSG00000267059, ENSG00000267110, ENSG00000267121, ENSG00000267140, ENSG00000267144, ENSG00000267150, ENSG00000267174, ENSG00000267179, ENSG00000267180, ENSG00000267239, ENSG00000267261, ENSG00000267265, ENSG00000267278, ENSG00000267280, ENSG00000267282, ENSG00000267314, ENSG00000267321,
ENSG00000267322, ENSG00000267333, ENSG00000267334, ENSG00000267336, ENSG00000267340, ENSG00000267360, ENSG00000267375, ENSG00000267376, ENSG00000267385, ENSG00000267395, ENSG00000267396, ENSG00000267422, ENSG00000267432, ENSG00000267475, ENSG00000267477, ENSG00000267484, ENSG00000267518, ENSG00000267519, ENSG00000267530, ENSG00000267561, ENSG00000267582, ENSG00000267583, ENSG00000267598, ENSG00000267648, ENSG00000267654,
ENSG00000267662, ENSG00000267676, ENSG00000267699, ENSG00000267733, ENSG00000267737, ENSG00000267740, ENSG00000267764, ENSG00000267778, ENSG00000267779, ENSG00000267794, ENSG00000267852, ENSG00000267858, ENSG00000267905, ENSG00000267986, ENSG00000268015, ENSG00000268049, ENSG00000268061, ENSG00000268107, ENSG00000268133, ENSG00000268163, ENSG00000268173, ENSG00000268230, ENSG00000268267, ENSG00000268364, ENSG00000268400,
ENSG00000268643, ENSG00000268744, ENSG00000268750, ENSG00000268784, ENSG00000268790, ENSG00000268804, ENSG00000268849, ENSG00000268858, ENSG00000268870, ENSG00000268889, ENSG00000269014, ENSG00000269021, ENSG00000269026, ENSG00000269038, ENSG00000269054, ENSG00000269110, ENSG00000269139, ENSG00000269145, ENSG00000269243, ENSG00000269303, ENSG00000269307, ENSG00000269388, ENSG00000269403, ENSG00000269473, ENSG00000269476,
ENSG00000269514, ENSG00000269533, ENSG00000269580, ENSG00000269590, ENSG00000269646, ENSG00000269711, ENSG00000269749, ENSG00000269755, ENSG00000269800, ENSG00000269859, ENSG00000269885, ENSG00000269921, ENSG00000269954, ENSG00000269961, ENSG00000269968, ENSG00000269998, ENSG00000270024, ENSG00000270084, ENSG00000270136, ENSG00000270149, ENSG00000270177, ENSG00000270202, ENSG00000270252, ENSG00000270269, ENSG00000270316,
ENSG00000270330, ENSG00000270352, ENSG00000270409, ENSG00000270419, ENSG00000270577, ENSG00000270591, ENSG00000270604, ENSG00000270607, ENSG00000270673, ENSG00000270711, ENSG00000270729, ENSG00000270761, ENSG00000270842, ENSG00000270876, ENSG00000270916, ENSG00000270929, ENSG00000270960, ENSG00000270976, ENSG00000270982, ENSG00000270987, ENSG00000271040, ENSG00000271047, ENSG00000271099, ENSG00000271109, ENSG00000271119,
ENSG00000271149, ENSG00000271180, ENSG00000271192, ENSG00000271200, ENSG00000271307, ENSG00000271335, ENSG00000271361, ENSG00000271377, ENSG00000271380, ENSG00000271395, ENSG00000271418, ENSG00000271443, ENSG00000271499, ENSG00000271538, ENSG00000271576, ENSG00000271581, ENSG00000271606, ENSG00000271707, ENSG00000271727, ENSG00000271741, ENSG00000271784, ENSG00000271853, ENSG00000271855, ENSG00000271857, ENSG00000271888,
ENSG00000271890, ENSG00000271918, ENSG00000271938, ENSG00000271949, ENSG00000271991, ENSG00000272021, ENSG00000272081, ENSG00000272086, ENSG00000272104, ENSG00000272139, ENSG00000272145, ENSG00000272146, ENSG00000272162, ENSG00000272172, ENSG00000272192, ENSG00000272195, ENSG00000272205, ENSG00000272259, ENSG00000272269, ENSG00000272273, ENSG00000272277, ENSG00000272282, ENSG00000272297, ENSG00000272384, ENSG00000272438,
ENSG00000272459, ENSG00000272476, ENSG00000272502, ENSG00000272523, ENSG00000272524, ENSG00000272525, ENSG00000272556, ENSG00000272562, ENSG00000272617, ENSG00000272645, ENSG00000272647, ENSG00000272657, ENSG00000272662, ENSG00000272663, ENSG00000272677, ENSG00000272692, ENSG00000272694, ENSG00000272721, ENSG00000272734, ENSG00000272741, ENSG00000272752, ENSG00000272762, ENSG00000272772, ENSG00000272822, ENSG00000272834,
ENSG00000272853, ENSG00000272869, ENSG00000272888, ENSG00000272911, ENSG00000272916, ENSG00000272921, ENSG00000272931, ENSG00000272967, ENSG00000272980, ENSG00000273004, ENSG00000273015, ENSG00000273047, ENSG00000273049, ENSG00000273062, ENSG00000273084, ENSG00000273129, ENSG00000273137, ENSG00000273154, ENSG00000273155, ENSG00000273179, ENSG00000273184, ENSG00000273189, ENSG00000273217, ENSG00000273249, ENSG00000273269,
ENSG00000273270, ENSG00000273272, ENSG00000273291, ENSG00000273297, ENSG00000273331, ENSG00000273345, ENSG00000273352, ENSG00000273432, ENSG00000273472, ENSG00000273570, ENSG00000273596, ENSG00000273654, ENSG00000273658, ENSG00000273674, ENSG00000273677, ENSG00000273734, ENSG00000273763, ENSG00000273784, ENSG00000273812, ENSG00000273961, ENSG00000273998, ENSG00000274075, ENSG00000274114, ENSG00000274154, ENSG00000274293,
ENSG00000274322, ENSG00000274346, ENSG00000274347, ENSG00000274365, ENSG00000274430, ENSG00000274569, ENSG00000274605, ENSG00000274647, ENSG00000274666, ENSG00000274760, ENSG00000274934, ENSG00000275017, ENSG00000275033, ENSG00000275078, ENSG00000275198, ENSG00000275294, ENSG00000275386, ENSG00000275406, ENSG00000275613, ENSG00000275646, ENSG00000275674, ENSG00000275693, ENSG00000275834, ENSG00000275839, ENSG00000275945,
ENSG00000275981, ENSG00000276067, ENSG00000276089, ENSG00000276109, ENSG00000276116, ENSG00000276179, ENSG00000276431, ENSG00000276470, ENSG00000276496, ENSG00000276507, ENSG00000276609, ENSG00000276685, ENSG00000276706, ENSG00000276730, ENSG00000276784, ENSG00000276868, ENSG00000276991, ENSG00000277072, ENSG00000277108, ENSG00000277143, ENSG00000277227, ENSG00000277269, ENSG00000277427, ENSG00000277479, ENSG00000277496,
ENSG00000277511, ENSG00000277524, ENSG00000277583, ENSG00000277599, ENSG00000277602, ENSG00000277715, ENSG00000277752, ENSG00000277766, ENSG00000277782, ENSG00000277830, ENSG00000277831, ENSG00000277967, ENSG00000278013, ENSG00000278041, ENSG00000278045, ENSG00000278050, ENSG00000278077, ENSG00000278144, ENSG00000278217, ENSG00000278324, ENSG00000278330, ENSG00000278334, ENSG00000278400, ENSG00000278451, ENSG00000278454,
ENSG00000278487, ENSG00000278499, ENSG00000278526, ENSG00000278708, ENSG00000278778, ENSG00000278797, ENSG00000278822, ENSG00000278863, ENSG00000278880, ENSG00000278922, ENSG00000278952, ENSG00000278966, ENSG00000278972, ENSG00000278973, ENSG00000278982, ENSG00000278986, ENSG00000278993, ENSG00000278999, ENSG00000279040, ENSG00000279063, ENSG00000279069, ENSG00000279071, ENSG00000279076, ENSG00000279082, ENSG00000279093,
ENSG00000279114, ENSG00000279117, ENSG00000279135, ENSG00000279140, ENSG00000279160, ENSG00000279161, ENSG00000279164, ENSG00000279173, ENSG00000279174, ENSG00000279198, ENSG00000279212, ENSG00000279222, ENSG00000279225, ENSG00000279227, ENSG00000279235, ENSG00000279257, ENSG00000279259, ENSG00000279296, ENSG00000279306, ENSG00000279320, ENSG00000279344, ENSG00000279362, ENSG00000279396, ENSG00000279407, ENSG00000279412,
ENSG00000279430, ENSG00000279446, ENSG00000279473, ENSG00000279476, ENSG00000279480, ENSG00000279491, ENSG00000279500, ENSG00000279539, ENSG00000279576, ENSG00000279581, ENSG00000279584, ENSG00000279591, ENSG00000279592, ENSG00000279601, ENSG00000279613, ENSG00000279619, ENSG00000279631, ENSG00000279642, ENSG00000279672, ENSG00000279691, ENSG00000279698, ENSG00000279699, ENSG00000279701, ENSG00000279719, ENSG00000279748,
ENSG00000279753, ENSG00000279755, ENSG00000279766, ENSG00000279768, ENSG00000279775, ENSG00000279799, ENSG00000279803, ENSG00000279811, ENSG00000279814, ENSG00000279815, ENSG00000279821, ENSG00000279840, ENSG00000279852, ENSG00000279859, ENSG00000279861, ENSG00000279865, ENSG00000279879, ENSG00000279884, ENSG00000279886, ENSG00000279901, ENSG00000279925, ENSG00000279929, ENSG00000279936, ENSG00000279939, ENSG00000279962,
ENSG00000279964, ENSG00000279981, ENSG00000279988, ENSG00000279992, ENSG00000280014, ENSG00000280050, ENSG00000280104, ENSG00000280125, ENSG00000280129, ENSG00000280138, ENSG00000280161, ENSG00000280167, ENSG00000280177, ENSG00000280186, ENSG00000280187, ENSG00000280193, ENSG00000280194, ENSG00000280211, ENSG00000280215, ENSG00000280221, ENSG00000280233, ENSG00000280260, ENSG00000280274, ENSG00000280277, ENSG00000280288,
ENSG00000280303, ENSG00000280325, ENSG00000280326, ENSG00000280331, ENSG00000280333, ENSG00000280368, ENSG00000280371, ENSG00000280406, ENSG00000280414, ENSG00000280417, ENSG00000280426, ENSG00000280440, ENSG00000280444, ENSG00000280530, ENSG00000280537, ENSG00000280554, ENSG00000280571, ENSG00000280607, ENSG00000280671, ENSG00000280717, ENSG00000280734, ENSG00000280744, ENSG00000280817, ENSG00000280836, ENSG00000280852,
ENSG00000280890, ENSG00000280893, ENSG00000280916, ENSG00000280987, ENSG00000281010, ENSG00000281039, ENSG00000281126, ENSG00000281162, ENSG00000281311, ENSG00000281348, ENSG00000281501, ENSG00000281584, ENSG00000281676, ENSG00000281741, ENSG00000281769, ENSG00000281808, ENSG00000282111, ENSG00000282501, ENSG00000282682, ENSG00000282827, ENSG00000282836, ENSG00000282950, ENSG00000282988, ENSG00000282996, ENSG00000283052,
ENSG00000283138, ENSG00000283142, ENSG00000283187, ENSG00000283189, ENSG00000283208, ENSG00000283221, ENSG00000283263, ENSG00000283299, ENSG00000283352, ENSG00000283393, ENSG00000283402, ENSG00000283408, ENSG00000283451, ENSG00000283452, ENSG00000283549, ENSG00000283557, ENSG00000283563, ENSG00000283580, ENSG00000283590, ENSG00000283602, ENSG00000283635, ENTPD1-AS1, ENTPD3-AS1, ENTPD4, ENTPD5,
ENTPD6, ENTPD7, ENTPD8, ENTR1, ENTREP3, ENY2, EOLA1, EOLA1-DT, EOLA2, EOLA2-DT, EOMES, EP300, EP300-AS1, EP400, EP400P1, EPAS1, EPB41, EPB41L1, EPB41L2, EPB41L3, EPB41L4A, EPB41L4B, EPB41L5, EPC1, EPC1-AS1,
EPC2, EPCAM, EPCIP, EPCIP-AS1, EPDR1, EPG5, EPHA1, EPHA4, EPHB1, EPHB3, EPHB4, EPHB6, EPM2A, EPM2A-DT, EPM2AIP1, EPN1, EPN2, EPN2-AS1, EPOR, EPRS1, EPS15, EPS15-AS1, EPS8, EPS8L1, EPS8L2,
EPSTI1, ERAL1, ERAP1, ERAP2, ERBB2, ERBB3, ERBB4, ERBIN, ERC1, ERCC1, ERCC2, ERCC3, ERCC4, ERCC5, ERCC6, ERCC6L2, ERCC6L2-AS1, ERF, ERG, ERG28, ERGIC1, ERGIC2, ERGIC3, ERH, ERI1,
ERI2, ERI3, ERICH1, ERICH6, ERICH6-AS1, ERICH6B, ERLEC1, ERLIN2, ERLN, ERMAP, ERMARD, ERMN, ERMP1, ERO1B, ERP29, ERP44, ERRFI1, ERV3-1, ERVE-5, ERVK3-1, ERVW-1, ESAM, ESAM-AS1, ESCO1, ESCO2,
ESD, ESF1, ESM1, ESPN, ESPNL, ESR2, ESRP2, ESRRA, ESS2, ESYT1, ESYT2, ETAA1, ETF1, ETFA, ETFB, ETFBKMT, ETFDH, ETFRF1, ETHE1, ETNK1-DT, ETNPPL, ETS1, ETS2, ETV3, ETV3L,
ETV4, ETV5, ETV6, EVA1A, EVA1C, EVI2A, EVI5, EVL, EVPL, EVPLL, EVX1-AS, EWSR1, EXD1, EXD2, EXD3, EXO1, EXO5, EXOC1, EXOC2, EXOC3, EXOC3L1, EXOC4, EXOC5, EXOC5P1, EXOC6,
EXOC7, EXOC8, EXOG, EXOSC1, EXOSC10, EXOSC2, EXOSC3, EXOSC4, EXOSC5, EXOSC6, EXOSC7, EXOSC8, EXOSC9, EXT1, EXT2, EXTL1, EXTL2, EXTL3, EXTL3-AS1, EYA1, EYA2, EYA3, EYS, EZH1, EZH2,
EZR, EZR-AS1, F11R, F12, F2RL3, F3, F5, FAABTP, FAAH, FAAP20, FAAP24, FABP3, FABP5, FABP5P3, FABP5P5, FADD, FADS1, FADS2, FADS3, FAF1, FAF1-AS1, FAF2, FAHD1, FAHD2A, FAIM2,
FALEC, FAM107B, FAM110A, FAM110C, FAM114A1, FAM114A2, FAM117A, FAM117B, FAM120A, FAM120AOS, FAM120B, FAM124B, FAM131A, FAM131B-AS2, FAM133B, FAM135A, FAM13A, FAM149B1, FAM151B, FAM151B-DT, FAM161A, FAM161B, FAM162A, FAM167A, FAM168A,
FAM168B, FAM169BP, FAM174A-DT, FAM174B, FAM174C, FAM180A, FAM180B, FAM184A, FAM187A, FAM193A, FAM193B, FAM199X, FAM204A, FAM20B, FAM20C, FAM216A, FAM217B, FAM218A, FAM219A, FAM219B, FAM21EP, FAM220A, FAM221A, FAM222A, FAM222B,
FAM227A, FAM227B, FAM228B, FAM229B, FAM230J, FAM234A, FAM239C, FAM32A, FAM3A, FAM3C, FAM43A, FAM47E, FAM47E-STBD1, FAM50B, FAM53B, FAM76A, FAM76B, FAM78A, FAM81A, FAM81B, FAM86B1, FAM86B2, FAM86B3P, FAM86C2P, FAM86DP,
FAM86EP, FAM86FP, FAM86GP, FAM86HP, FAM86KP, FAM89A, FAM89B, FAM8A1, FAM91A1, FAN1, FANCA, FANCB, FANCD2, FANCG, FANCI, FANCM, FANK1, FANK1-AS1, FAP, FAR1, FAR2, FAR2-AS1, FARP2, FARS2, FARS2-AS1,
FARSA, FARSB, FAS, FASN, FASTK, FASTKD1, FASTKD2, FASTKD3, FASTKD4, FASTKD5, FAT1, FAU, FAXDC2, FBF1, FBH1, FBL, FBLIM1, FBLL1, FBLN1, FBLN2, FBLN7, FBN1, FBN1-DT, FBN2, FBP1,
FBRS, FBRSL1, FBXL12, FBXL13, FBXL14, FBXL17, FBXL18, FBXL19, FBXL19-AS1, FBXL20, FBXL5, FBXL6, FBXL8, FBXL9P, FBXO11, FBXO15, FBXO16, FBXO21, FBXO22, FBXO24, FBXO28, FBXO3, FBXO30, FBXO31, FBXO32,
FBXO33, FBXO34, FBXO34-AS1, FBXO36, FBXO38, FBXO39, FBXO4, FBXO41, FBXO42, FBXO45, FBXO46, FBXO48, FBXO5, FBXO7, FBXO8, FBXO9, FBXW11, FBXW2, FBXW4, FBXW5, FBXW7, FBXW8, FBXW9, FCAMR, FCER1A,
FCER1G, FCER2, FCF1, FCGRT, FCHO1, FCHO2, FCHSD1, FCHSD2, FCMR, FCRL1, FCRL5, FCRLA, FCRLB, FCSK, FDFT1, FDPS, FDX1, FDX2, FDXACB1, FDXR, FECH, FEM1A, FEM1B, FEN1, FENDRR,
FER, FER1L4, FERMT3, FERRY3, FEZ2, FFAR2, FFAR3, FFAR4, FGB, FGD2, FGD3, FGD4, FGD5-AS1, FGD6, FGF1, FGF13, FGF14-AS2, FGF14-IT1, FGF2, FGF22, FGF8, FGFR1, FGFR1OP2, FGFR3, FGFR3P6,
FGFR4, FGGY, FGR, FH, FHAD1, FHIP1B, FHIP2B, FHL1P1, FHL2, FHL3, FHOD3, FIBCD1, FIBIN, FIBP, FIG4, FIGN, FIGNL1, FIGNL2-DT, FILIP1, FILIP1L, FIRRM, FIS1, FITM2, FIZ1, FJX1,
FKBP14, FKBP15, FKBP1A, FKBP2, FKBP3, FKBP7, FKBP8, FKBP9, FKBPL, FKTN, FKTN-AS1, FLAD1, FLCN, FLG-AS1, FLI1, FLJ13224, FLJ33534, FLJ38576, FLJ46284, FLNB, FLNC, FLOT1, FLOT2, FLRT2, FLRT2-AS1,
FLT3LG, FLVCR1, FLVCR1-DT, FLVCR2, FLYWCH1, FLYWCH2, FMC1, FMC1-LUC7L2, FMN1, FMNL1, FMNL2, FMNL3, FMO1, FMO4, FMO5, FMO9P, FN1, FN3K, FN3KRP, FNBP1L, FNBP4, FNDC1, FNDC3A, FNDC3B, FNIP1,
FNIP2, FNTA, FNTB, FO704657.1, FOCAD, FOLH1, FOLR2, FOS, FOSL1, FOSL2, FOSL2-AS1, FOXA3, FOXD1, FOXE1, FOXF1, FOXJ1, FOXJ3, FOXK2, FOXL2, FOXL2NB, FOXN2, FOXN3, FOXO3, FOXP1, FOXP2,
FOXP4, FOXP4-AS1, FOXRED1, FP325332.1, FPGS, FPGT, FPGT-TNNI3K, FPR1, FPR2, FRA10AC1, FRAT1, FRAT2, FREM1, FRG1, FRG1-DT, FRG1CP, FRG1HP, FRG1JP, FRG2GP, FRMD3, FRMD4A, FRMD4B, FRMD5, FRMD6, FRMD6-AS1,
FRMD8, FRMPD1, FRMPD2, FRRS1, FRS2, FRS3, FRY, FRYL, FSAF1, FSBP, FSCN1, FSD1L, FSD2, FSIP1, FST, FSTL1, FSTL3, FSTL5, FTCD, FTH1, FTH1P10, FTH1P9, FTL, FTO, FTSJ1,
FTSJ3, FUBP1, FUBP3, FUCA1, FUCA2, FUNDC1, FUS, FUT4, FUT6, FUT8, FUZ, FXN, FXR1, FXYD1, FXYD2, FXYD5, FXYD6, FYB1, FYCO1, FYN, FYRD1, FYTTD1, FZD1, FZD2, FZD3,
FZD5, FZD6, FZD7, FZR1, G0S2, G2E3, G3BP1, G3BP2, G6PC3, G6PD, GAA, GAB1, GAB3, GABARAP, GABARAPL1, GABARAPL2, GABBR1, GABBR2, GABPA, GABPB1, GABPB2, GABRA4, GABRB1, GABRB3, GABRE,
GABRG3, GABRP, GABRR1, GAD1, GADD45A, GADD45B, GADD45G, GADD45GIP1, GAK, GAL, GALC, GALE, GALK1, GALK2, GALM, GALNS, GALNT1, GALNT10, GALNT11, GALNT12, GALNT15, GALNT18, GALNT3, GALNT5, GALNT6,
GALNT7, GALNT7-DT, GALR2, GALT, GAMT, GAN, GANAB, GANC, GAPDH, GAPDHP58, GAPVD1, GAR1, GAR1-DT, GAREM1, GAREM2, GARIN1B, GARIN5A, GARIN5B, GARNL3, GARS1, GART, GAS1RR, GAS2, GAS2L1, GAS2L3,
GAS5, GAS6-DT, GAS7, GASK1A, GATA2, GATA3, GATA3-AS1, GATA4, GATAD1, GATAD2A, GATAD2B, GATB, GATC, GATM, GBA1, GBA1LP, GBA2, GBA3, GBE1, GBGT1, GBP1P1, GBP2, GBP4, GBP5, GCA,
GCC2, GCDH, GCFC2, GCGR, GCH1, GCK, GCKR, GCLC, GCLM, GCN1, GCNT2, GCNT3, GCOM1, GCSAM, GCSH, GDAP1, GDAP2, GDE1, GDF15, GDF5, GDF9, GDI2, GDNF, GDPD5, GDPGP1,
GEM, GEMIN2, GEMIN4, GEMIN5, GEMIN6, GEMIN7, GEN1, GET1, GET3, GET4, GFAP, GFER, GFI1, GFI1B, GFM1, GFM2, GFOD2, GFOD3P, GFPT2, GFUS, GGA1, GGA2, GGA3, GGACT, GGCTP1,
GGCX, GGN, GGNBP2, GGPS1, GGT1, GGT6, GH1, GHDC, GHET1, GHITM, GHR, GHRHR, GHRL, GHRLOS, GID4, GID8, GIGYF2, GIHCG, GIMAP5, GIMAP8, GIN1, GINS1, GINS3, GINS4, GIPC1,
GIPC2, GIRGL, GIT1, GIT2, GJA9, GJC3, GK, GK5, GKAP1, GLB1, GLB1L, GLCCI1, GLCE, GLG1, GLI1, GLI2, GLI4, GLIPR1, GLIPR1L2, GLIS1, GLIS2, GLIS2-AS1, GLIS3, GLMN, GLMP,
GLO1, GLOD4, GLRB, GLRX, GLRX2, GLRX5, GLS, GLT8D1, GLT8D2, GLTC1, GLTP, GLUD1, GLUD1P3, GLUL, GLYATL1, GLYATL1-AS1, GLYATL3, GLYCAM1, GLYCTK, GLYR1, GM2A, GMCL1, GMCL1P2, GMEB1, GMFB,
GMFG, GMIP, GMNN, GMPPA, GMPR, GMPR2, GNA11, GNA12, GNA13, GNA14, GNA15, GNA15-DT, GNAI1, GNAI2, GNAI3, GNAL, GNAQ, GNAS, GNAT1, GNAZ, GNB1L, GNB2, GNB5, GNE, GNG2,
GNG3, GNG4, GNG5, GNG7, GNGT1, GNGT2, GNL1, GNL2, GNL3, GNL3L, GNLY, GNPAT, GNPDA1, GNPNAT1, GNPTG, GNRHR2, GNS, GOLGA1, GOLGA2, GOLGA2P1, GOLGA2P9, GOLGA3, GOLGA4, GOLGA5, GOLGA7B,
GOLGA7B-DT, GOLGA8M, GOLGB1, GOLIM4, GOLM2, GOLPH3, GOLPH3L, GOLT1A, GON4L, GON7, GOPC, GORAB, GORAB-AS1, GORASP1, GORASP2, GOSR1, GOSR2, GOT1, GOT1-DT, GOT2, GPA33, GPAA1, GPALPP1, GPAM, GPANK1,
GPAT4, GPATCH11, GPATCH2, GPATCH3, GPATCH4, GPATCH8, GPBP1, GPBP1L1, GPC1, GPC1-AS1, GPC4, GPC6-AS1, GPCPD1, GPD1L, GPD2, GPER1, GPHN, GPKOW, GPLD1, GPM6A-AS1, GPN1, GPN2, GPN3, GPNMB, GPR107,
GPR108, GPR132, GPR137, GPR137B, GPR137C, GPR139, GPR141, GPR146, GPR155, GPR156, GPR158, GPR160, GPR161, GPR162, GPR18, GPR180, GPR183, GPR199P, GPR3, GPR35, GPR39, GPR55, GPR61, GPR68, GPR78,
GPR82, GPR83, GPRC5A, GPRC5B, GPRC5C, GPRC5D-AS1, GPS2, GPSM2, GPSM3, GPT2, GPX1, GPX3, GPX4, GPX7, GRAMD1A, GRAMD1B, GRAMD1C, GRAMD2A, GRAMD2B, GRAMD4, GRAP2, GRB10, GRB2, GRB7, GREB1,
GREM1, GRHL2, GRHL2-DT, GRIA1, GRIA2, GRIA4, GRID2, GRID2IP, GRIK1-AS3, GRIK2, GRIK5, GRIN2C, GRIN2D, GRINA, GRIP1, GRK1, GRK2, GRK3, GRK3-AS1, GRK4, GRK5, GRK6, GRM4, GRM7, GRM7-AS3,
GRM8, GRN, GRPEL1, GRPEL2, GRWD1, GS1-24F4.2, GS1-279B7.1, GSAP, GSDMA, GSDMD, GSE1, GSK3A, GSK3B, GSK3B-DT, GSN, GSN-AS1, GSPT1, GSPT2, GSR, GSS, GSTA4, GSTA6P, GSTCD, GSTM4, GSTO2,
GSTP1, GTF2A1, GTF2A1-AS1, GTF2A2, GTF2B, GTF2E1, GTF2E2, GTF2F1, GTF2F2, GTF2F2P2, GTF2H1, GTF2H3, GTF2H4, GTF2H5, GTF2I, GTF2IP12, GTF2IRD1, GTF2IRD1P1, GTF2IRD2B, GTF3A, GTF3C1, GTF3C2, GTF3C2-AS2, GTF3C3, GTF3C5,
GTF3C6, GTF3C6P3, GTPBP1, GTPBP2, GTPBP3, GTPBP4, GTPBP6, GTPBP8, GTSE1, GTSE1-DT, GTSF1, GUCA2B, GUCD1, GUCY2C, GUK1, GULP1, GUSB, GUSBP1, GUSBP11, GUSBP2, GUSBP5, GVQW3, GXYLT1, GXYLT1P6, GXYLT2,
GYG1, GYPC, GYS1, H1-2, H1-3, H1-4, H1-5, H1-9P, H2AC10P, H2AC11, H2AC12, H2AC13, H2AC14, H2AC15, H2AC16, H2AC17, H2AC20, H2AC21, H2AC25, H2AC4, H2AC6, H2AC7, H2AC8, H2AC9P, H2ACP1

Factor: VDR (vitamin D receptor)
